GO term: regulation of cell morphogenesis
Species: Nakaseomyces glabratus CBS 138
Database: Gene Ontology annotations
Description: Any process that modulates the frequency, rate or extent of cell morphogenesis. Cell morphogenesis is the developmental process in which the shape of a cell is generated and organized.
Identifier: GO:0022604
Parent terms: is a regulation of anatomical structure morphogenesis
Regulates: regulates cell morphogenesis
Child terms with annotated genes: regulation of cell shape (16); positive regulation of cell morphogenesis (1); regulation of unidimensional cell growth (2)
Aspect: biological process
Evidence codes: IEA electronic annotation

Genes annotated directly (2):
- CNA1: acts upstream of or within, IEA
- CNB1 (calcineurin regulatory subunit B): acts upstream of or within, IEA

Further genes annotated to more specific terms (17):
- CAGL0M05357g
- CKA2 (casein kinase 2 catalytic subunit CKA2)
- CAGL0G04895g
- CAGL0G08822g
- CAGL0I07249g
- CAGL0M10153g
- VIP1 (inositol polyphosphate kinase VIP1)
- CAGL0K12606g
- CAGL0M11968g
- CAGL0M09361g
- CAGL0F05269g
- ROM2 (Rho family guanine nucleotide exchange factor ROM2)
- CBK1 (serine/threonine protein kinase CBK1)
- RHO1 (Rho family GTPase RHO1)
- CAGL0M11396g
- CAGL0C00517g
- RAS1 (Ras family GTPase RAS1)
